PMC6532024 F2
Homo sapiens, Enrichr library PFOCR Pathways 2023

Study: PMC6532024
Set type: genes read from a pathway figure of a published paper
Resource: https://pfocr.wikipathways.org/

Genes (15):
CD40, BCL10, IRAK1, ECSIT, MAVS, CARD11, XIAP, CARD14, TRAF6, NOD2, MALT1, TAB2, TAB1, TBCEL, RIPK2
